Organism: Schizosaccharomyces pombe
Source: PomBase single-locus phenotype annotations

Genes whose perturbation gives this phenotype (3):
- bot1 (mitochondrial ribosomal protein subunit S45): bot1+ (wild_type, Knockdown, microscopy) PMID:18245278
- mal2 (kinetochore protein mal2): mal2-1 (amino_acid_mutation, Not assayed or wild type, microscopy) PMID:8887647
- spg1 (GTPase Spg1): spg1delta (deletion, microscopy) PMID:9203579

Further genes annotated to more specific terms (20):
mto2, rax2, cam1, bgs1, pka1, pom1, nuc2, dhc1, cdc12, mto1, csi2, rho1, cdc2, mal3, tip1, nda3, kin1, ppc89, pom2, mmd1

Phenotype: normal cytoplasmic microtubules during vegetative growth
A physical cellular phenotype observed in the vegetative growth phase of the life cycle in which the amount, distribution, and morphology of cytoplasmic microtubules is normal (i.e. indistinguishable from wild type).
Identifier: FYPO:0001976
Synonyms: normal cytoplasmic microtubule morphology during vegetative growth
Parent terms: is a normal subcellular component during vegetative growth; is a normal cytoplasmic microtubules
Child terms with annotated genes: normal interphase microtubules (17); normal astral microtubules (3)
